Compound: PD004536
Species: Homo sapiens
Database: Probes & Drugs

Targets (19):
- CA2 (carbonic anhydrase 2): inhibitor; biochemical pActivity 6.8
- MTCA2: biochemical pActivity 4.54
- CA14 (carbonic anhydrase 14): inhibitor; biochemical pActivity 5.54
- CA15: biochemical pActivity 6.11
- CA1 (carbonic anhydrase 1): inhibitor; biochemical pActivity 4.68
- CA9 (carbonic anhydrase 9): inhibitor; biochemical pActivity 7.48
- 1272966: biochemical pActivity 6.08
- CA4 (carbonic anhydrase 4): inhibitor; biochemical pActivity 5.6
- CA5B (carbonic anhydrase 5B): biochemical pActivity 5.05
- CA: biochemical pActivity 7.03; cellular pActivity 7.03
- CAN2: biochemical pActivity 5.86
- CA13 (carbonic anhydrase 13): biochemical pActivity 7.37
- CA5A (carbonic anhydrase 5A): biochemical pActivity 4.37
- CA7 (carbonic anhydrase 7): biochemical pActivity 6.73
- CYNT: biochemical pActivity 5.96
- CA12 (carbonic anhydrase 12): inhibitor; biochemical pActivity 8.49
- CA6 (carbonic anhydrase 6): biochemical pActivity 6.09
- NCE103: biochemical pActivity 6.26
- MTCA1: biochemical pActivity 5.02
